Organism: Homo sapiens
Source: HGNC gene groups

Members (4):
- ABO (ABO, alpha 1-3-N-acetylgalactosaminyltransferase and alpha 1-3-galactosyltransferase)
- A3GALT2 (alpha 1,3-galactosyltransferase 2)
- GLT6D1
- GBGT1 (globoside alpha-1,3-N-acetylgalactosaminyltransferase 1 (FORS blood group))

Gene group: Glycosyltransferase family 6
Identifier: HGNC group 429
Parent terms: subgroup of Glycosyltransferases
